Organism: Danio rerio
Source: Gene Ontology annotations
Aspect: biological process
Evidence codes: IBA biological aspect of ancestor; IEA electronic annotation; IMP mutant phenotype; ISS sequence or structural similarity

Genes annotated directly (6):
- grk5l (G protein-coupled receptor kinase 5 like): acts upstream of or within, IMP PMID:23972986
- minar1 (membrane integral NOTCH2 associated receptor 1): involved in, ISS; IBA
- sh3bp4a (SH3-domain binding protein 4a): involved in, ISS; IBA
- tbc1d7 (TBC1 domain family, member 7): involved in, ISS; IBA; IEA
- tnfaip8l1 (tumor necrosis factor, alpha-induced protein 8-like 1): involved in, ISS
- tsc2 (TSC complex subunit 2): acts upstream of or within, IMP PMID:20959633 | involved in, IEA

Genes annotated directly: involved in, IEA (4):
tmem127, deptor, akt1s1, nprl3

Genes annotated directly: involved in, IBA (7):
ddit4 gsk3ba gsk3bb minar1l prex2 tsc1a tsc1b

Further genes annotated to more specific terms (13):
atm, castor1, depdc5, itfg2, kics2, prkaa1, prkaa2, rnf152, sesn1, sesn3, sesn4, si:ch211-250g4.3, si:dkeyp-97e7.9

GO term: negative regulation of TOR signaling
Any process that stops, prevents, or reduces the frequency, rate or extent of TOR signaling.
Identifier: GO:0032007
Synonyms: down regulation of TOR signaling pathway; down-regulation of TOR signaling pathway; downregulation of TOR signaling pathway; negative regulation of target of rapamycin signaling pathway; negative regulation of target of rapamycin signalling pathway; negative regulation of TOR signaling pathway
Parent terms: is a regulation of TOR signaling; is a negative regulation of intracellular signal transduction
Regulates: negatively regulates TOR signaling
Child terms with annotated genes: negative regulation of TORC2 signaling (2); negative regulation of TORC1 signaling (16)
